Schimke immuno-osseous dysplasia
Mus musculus, Alliance of Genome Resources disease annotations

A spondyloepiphyseal dysplasia characterized by short stature with hyperpigmented macules, unusual facies, proteinuria with progressive renal failure, lymphopenia with recurrent infections, and cerebral ischaemia. It has material basis in mutations in the SMARCAL1 gene.

Identifier: DOID:0060490
Synonyms: immunoosseous dysplasia Schimke type; Schimke immunoosseous dysplasia; Schimke syndrome; SIOD; SMARCAL1-RELATED DISORDER; spondyloepiphyseal dysplasia - nephrotic syndrome
Parent terms: is a autosomal recessive disease; is a spondyloepimetaphyseal dysplasia; is a nephrotic syndrome; is a arteriosclerosis; is a primary immunodeficiency disease; is a pulmonary embolism
Evidence codes: IEA electronic annotation; TAS traceable author statement

Associated genes (1):
- Smarcal1 (SNF2 related chromatin remodeling ATPase like 1): implicated, TAS (Smarcal1<tm1.1Cfbo>) PMID:22378147 | implicated via orthology, IEA based on Marcal1 (Dme), SMARCAL1 (Hsa), smrc-1 (Cel)
